REACTOME_CHD6_CHD7_CHD8_CHD9_SUBFAMILY
Mus musculus, MSigDB 2026.2.Mm, Reactome pathways

CHD6, CHD7, CHD8, CHD9 subfamily

Exact source: R-MMU-9943962

Members (5):
Chd7, Chd8, Ctnnb1, Fam124b, Wdr5
